# ICD10:Q873

Organism: Homo sapiens
Source: DISEASES (Jensen lab), knowledge channel; confidence from 1 to 5

Genes annotated directly: confidence 5, MedlinePlus (6):
CDKN1C, EZH2, H19, IGF2, KCNQ1OT1, NSD1
